Gene set: il9
Organism: Homo sapiens
Source: Harmonizome dataset GeneRIF Biological Term Annotations
Set type: biological term
Association: gene-biological term associations from literature-supported statements describing functions of genes
Measurement: association by literature curation
Interacting selectively and non-covalently with the interleukin-9 receptor. (Gene Ontology, GO_0005140)

Genes (20):
BATF CCL17 CCL22 CLCA1 CXCL8 IFNG IL13 IL2 IL33 IL5 IL7 IL9 IL9R MMP7 MUC4 MUC5AC SPDEF SPI1 STAT6 TGFB1
